Structure: adipose tissue
Species: Danio rerio
Database: Alliance of Genome Resources curated wild-type expression
Description: Connective tissue in which fat is stored. All adipose tissue in the zebrafish is white adipose tissue and is comprised of adipocytes, stroma, macrophages and vasculature.  Mature adipocytes express adipokines, such as adipsin, adiponectin, and leptin so white adipose tissue is considered an endocrine organ. The connective tissue is loose and infiltrated by a vascular network.
Identifier: ZFA:0005345
Synonyms: white adipose tissue
Parent terms: is a portion of tissue
Child terms with annotated genes: visceral fat (45); subcutaneous fat (17); fat cell (13)
Aspect: zebrafish anatomy

Genes expressed here (43):
- acaca (acetyl-CoA carboxylase alpha): (Adult, RT-PCR) PMID:38798028
- acox3 (acyl-CoA oxidase 3, pristanoyl): (Adult, RT-PCR) PMID:32710562
- adipoqb (adiponectin, C1Q and collagen domain containing, b): (Adult, RNA in situ) PMID:20925116; (Adult, RT-PCR) PMID:20925116
- adrb1 (adrenoceptor beta 1): (Adult, RT-PCR) PMID:19540320
- adrb2a (adrenoceptor beta 2, surface a): (Adult, RT-PCR) PMID:19540320
- amer1 (APC membrane recruitment protein 1): (Adult, RT-PCR) PMID:31290212
- amer2 (APC membrane recruitment protein 2): (Adult, RT-PCR) PMID:31290212
- amer3 (APC membrane recruitment protein 3): (Adult, RT-PCR) PMID:31290212
- arl6 (ARF like GTPase 6): (Adult, RT-PCR) PMID:20333246
- cebpa (CCAAT enhancer binding protein alpha): (Adult, RT-PCR) PMID:38798028; (Adult, RT-PCR) PMID:20925116
- cebpb (CCAAT enhancer binding protein beta): (Adult, RT-PCR) PMID:20925116
- cfd (complement factor D (adipsin)): (Adult, RNA in situ) PMID:20925116; (Adult, RT-PCR) PMID:20925116
- cpt1aa (carnitine palmitoyltransferase 1Aa (liver)): (Adult, RT-PCR) PMID:32710562
- cpt1b (carnitine palmitoyltransferase 1B (muscle)): (Adult, RT-PCR) PMID:32710562
- ela2 (elastase 2): (Adult, RT-PCR) PMID:21998168
- esr2a (estrogen receptor 2a): (Adult, RT-PCR) PMID:21998168
- fabp4a (fatty acid binding protein 4a): (Adult, RNA in situ) PMID:21998168; (Adult, RT-PCR) PMID:21998168; 1 more
- fasn (fatty acid synthase): (Larval:Day 4, RNA in situ) PMID:38699158; (Adult, RT-PCR) PMID:38798028
- fto (FTO alpha-ketoglutarate dependent dioxygenase): (Adult, RT-PCR) PMID:39414090
- galr2a (galanin receptor 2a): (Adult, RT-PCR) PMID:35293264
- galr2b (galanin receptor 2b): (Adult, RT-PCR) PMID:35293264
- idh1 (isocitrate dehydrogenase (NADP(+)) 1): (Adult, RT-PCR) PMID:24588364
- idh2 (isocitrate dehydrogenase (NADP(+)) 2): (Adult, RT-PCR) PMID:24588364
- ins (preproinsulin): (Adult, RT-PCR) PMID:21998168
- irx3a (iroquois homeobox 3a): (Adult, RT-PCR) PMID:39414090
- mc2r (melanocortin 2 receptor): (Adult, RT-PCR) PMID:20138960
- mrap (melanocortin 2 receptor accessory protein): (Adult, RT-PCR) PMID:20138960
- mrap2a (melanocortin 2 receptor accessory protein 2a): (Adult, RT-PCR) PMID:20138960
- mrap2b (melanocortin 2 receptor accessory protein 2b): (Adult, RT-PCR) PMID:20138960
- mttp (microsomal triglyceride transfer protein): (Adult, RT-PCR) PMID:21998168
- mxd3 (MAX dimerization protein 3): (Adult, RT-PCR) PMID:34943942
- pparaa (peroxisome proliferator-activated receptor alpha a): (Adult, RT-PCR) PMID:32710562
- pparab (peroxisome proliferator-activated receptor alpha b): (Adult, RT-PCR) PMID:32710562
- pparg (peroxisome proliferator-activated receptor gamma): (Adult, RT-PCR) PMID:20925116
- ppiaa (peptidylprolyl isomerase Aa (cyclophilin A)): (Adult, RT-PCR) PMID:21998168
- rspo3 (R-spondin 3): (Adult, RT-PCR) PMID:32493999
- tac3a (tachykinin precursor 3a): (Adult, RT-PCR) PMID:22689988
- tac3b (tachykinin precursor 3b): (Adult, RT-PCR) PMID:22689988
- tacr3a (tachykinin receptor 3a): (Adult, RT-PCR) PMID:22689988
- tacr3l (tachykinin receptor 3-like): (Adult, RT-PCR) PMID:22689988
- tesmin (testis expressed metallothionein like protein): (Adult, RT-PCR) PMID:35293264
- ucp2 (uncoupling protein 2): (Adult, RT-PCR) PMID:38798028
- vtg1 (vitellogenin 1): (Adult, RNA in situ) PMID:21998168; (Adult, RT-PCR) PMID:21998168

Further genes annotated to more specific terms (47):
- scd (stearoyl-CoA desaturase (delta-9-desaturase))
- mrpl2 (mitochondrial ribosomal protein L2)
- ppargc1a (peroxisome proliferator-activated receptor gamma, coactivator 1 alpha)
- znf423 (zinc finger protein 423)
- fstl1b (follistatin like 1b)
- fads2 (fatty acid desaturase 2)
- ghra (growth hormone receptor a)
- acadl (acyl-CoA dehydrogenase long chain)
- mcu (mitochondrial calcium uniporter)
- adipor1a (adiponectin receptor 1a)
- dlk1 (delta like non-canonical Notch ligand 1)
- kiss1ra (KISS1 receptor a)
- elovl5 (ELOVL fatty acid elongase 5)
- acox1 (acyl-CoA oxidase 1, palmitoyl)
- ucp1 (uncoupling protein 1)
- mtfp1 (mitochondrial fission process 1)
- wnt10b (wingless-type MMTV integration site family, member 10b)
- mtch2 (mitochondrial carrier homolog 2)
- ptch2 (patched 2)
- fstl1a (follistatin like 1a)
- kiss1 (KiSS-1 metastasis suppressor)
- spast (spastin)
- plin2 (perilipin 2)
- vdrb (vitamin D receptor b)
- cyp2r1 (cytochrome P450 family 2 subfamily R member 1)
- slc25a20 (solute carrier family 25 member 20)
- gli1 (GLI family zinc finger 1)
- cebpd (CCAAT enhancer binding protein delta)
- sfrp5 (secreted frizzled-related protein 5)
- mrpl15 (mitochondrial ribosomal protein L15)
- adipor1b (adiponectin receptor 1b)
- kiss1rb (KISS1 receptor b)
- ptch1 (patched 1)
- phyh (phytanoyl-CoA 2-hydroxylase)
- mrps10 (mitochondrial ribosomal protein S10)
- adipor2 (adiponectin receptor 2)
- esrra (estrogen related receptor alpha)
- asip1 (agouti signaling protein 1)
- lpin1a (lipin 1a)
- igf1 (insulin like growth factor 1)
- vdra (vitamin D receptor a)
- nrf1 (nuclear respiratory factor 1)
- pck1 (phosphoenolpyruvate carboxykinase 1 (soluble))
- actb2 (actin, beta 2)
- acaa1 (acetyl-CoA acyltransferase 1)
- elovl2 (ELOVL fatty acid elongase 2)
- tmem18 (transmembrane protein 18)
